Gene set: Smooth muscle cells in Heart
Species: Homo sapiens
Database: Enrichr library Descartes Cell Types and Tissue 2021
Set type: marker genes of a cell type
Resource: https://descartes.brotmanbaty.org/bbi/human-gene-expression-during-development/

Genes (40):
- ABCC9 (ATP binding cassette subfamily C member 9)
- ACTA2 (actin alpha 2, smooth muscle)
- ACTA2-AS1 (ACTA2 antisense RNA 1)
- ACTG2 (actin gamma 2, smooth muscle)
- ADRA1D (adrenoceptor alpha 1D)
- AGT (angiotensinogen)
- AOC3 (amine oxidase copper containing 3)
- APOL5 (apolipoprotein L5)
- ARHGEF17 (Rho guanine nucleotide exchange factor 17)
- C11orf96 (chromosome 11 open reading frame 96)
- CACNA1S (calcium voltage-gated channel subunit alpha1 S)
- CARMN (cardiac mesoderm enhancer-associated non-coding RNA)
- CCDC190 (coiled-coil domain containing 190)
- COX4I2 (cytochrome c oxidase subunit 4I2)
- COXFA4L2 (cytochrome c oxidase hypoxia associated subunit FA4L2)
- CYGB (cytoglobin)
- ENPEP (glutamyl aminopeptidase)
- FOXL1 (forkhead box L1)
- FOXS1 (forkhead box S1)
- GPR20 (G protein-coupled receptor 20)
- HCG22 (HLA complex group 22)
- HIGD1B (HIG1 hypoxia inducible domain family member 1B)
- ILDR1 (immunoglobulin like domain containing receptor 1)
- KCNAB1 (potassium voltage-gated channel subfamily A regulatory beta subunit 1)
- KCNJ8 (potassium inwardly rectifying channel subfamily J member 8)
- LGR6 (leucine rich repeat containing G protein-coupled receptor 6)
- LMOD1 (leiomodin 1)
- MYH11 (myosin heavy chain 11)
- MYO3A (myosin IIIA)
- NOTCH3 (notch receptor 3)
- OR51E1 (olfactory receptor family 51 subfamily E member 1)
- PDE4C (phosphodiesterase 4C)
- PDGFRB (platelet derived growth factor receptor beta)
- PLA2G5 (phospholipase A2 group V)
- RGS16 (regulator of G protein signaling 16)
- SEMA5B (semaphorin 5B)
- SULT1E1 (sulfotransferase family 1E member 1)
- TAGLN (transgelin)
- THBS4 (thrombospondin 4)
- TMEM74B (transmembrane protein 74B)
